# medial superior olive

Organism: Mus musculus
Source: Enrichr library Allen Brain Atlas
Set type: genes expressed above or below the brain average in a brain structure
Resource: http://www.brain-map.org/

Up-regulated or higher (301):
Abcc2, Abhd10, Actl7b, Adam19, Adgre1, Adra2b, Agr2, Alg6, Alkbh4, Allc, Ankar, Ankle1, Ankrd44, Ankrd49, Apoa5, Arhgap28, Arhgap30, Arid3a, Asb9, Aspg, Atf3, Atg7, Avpr1a, Axin1, Bpifa1,
Bpifb1, C10ORF11, C16ORF62, C16ORF86, C19ORF47, C1galt1, C1ORF68, C3ORF38, C8ORF33, C9ORF85, Calcb, Capn9, Cast, Cav1, Cc2d1b, Ccdc110, Ccdc182, Ccdc51, Ccne2, Ccs, Cd48, Cd69, Cd93, Cdc25c, Cdv3,
Cela1, Cenpq, Chm, Chodl, Chtf18, Cideb, Cldn10, Cln3, Cmtm3, Cnn1, Cnot6, Col4a2, Col9a1, Crabp2, Crbn, Creb3l3, Crygs, CSHL1, Cyp1b1, Cyp24a1, Cyp7a1, Cysltr2, Cyth2, Dbp, Dcbld1,
Ddit4l, Cr2, Degs2, Dffa, Dio1, Dkk4, Dll1, Dock11, Dqx1, E4f1, Edem1, Edn3, Efna4, Enox2, Entpd6, Ercc6l, Exosc3, Eya3, Fabp12, Fam76b, Fars2, Fbxo17, Fbxo32, Foxa3, Foxr1,
Frg1, Fshb, Fsip2, Fzd6, Gart, Gcsh, Ggcx, Golim4, Gphb5, Gpr82, Gpr84, Grin3b, Gsdme, Gsta3, Gstm3, Gtf3c5, Gtf3c6, Gtse1, Haus4, Hmox1, Hpgds, Hsd17b14, Htr6, Hunk, Il17rc,
Il1b, Il22ra1, Il36a, Il4i1, Impg1, Inhbc, Insc, Ints9, Irak3, Irgm1, Itga6, Itpkc, Itpr3, Kcna10, Kcnj14, Kctd5, Klhl15, Kpna7, Krcc1, Lad1, Layn, Lcorl, Letm2, Lgals1, Lmbr1l,
Lrsam1, Lsm3, Lsm5, Mad2l1bp, Mcam, Mecom, Metap1, Mfsd6l, Mgp, Mitf, Mlana, Mmp3, Mospd3, Mvk, Mybl2, Nhlh1, Nod2, Myc, Npc1l1, Nrap, Nrg4, Nudt7, Nxnl2, Nxph2, Oasl2,
Ocm, OR1I1, Or8d4, Osbpl1a, Pabpc4, Pard3, Parp16, Pcyt1b, Pde6b, Pdgfrb, Peli2, Peli3, Ggt1, Pgm3, Pgr, Phf2, Phox2a, Pla2g4a, Plac8, Plscr4, Popdc2, Ppil3, Ppip5k2, Prap1, Prrg4,
Prss36, Prss42, Psapl1, Pskh1, Pycr2, R3hdml, Rap2c, Rbm4b, Reg3a, Relb, Rhbg, Rpl12, Rps13, Rsu1, Rubcnl, Rwdd2b, Rwdd4a, Ryk, S100a10, S1pr4, Samd11, Sarm1, Sbno2, Serping1, Shcbp1,
Shq1, Shroom1, Skap1, Slc12a7, Slc16a12, Slc17a2, Slc18a3, Slc1a7, Slc25a15, Slc25a47, Slc27a3, Slc35f2, Slco1c1, Smpd2, Smurf1, Snx8, Spaca7, Spata7, Spint4, Spr, Spsb2, Stab1, Stk32a, Stk38l, Surf6,
Syce2, TAS2R60, Tbx15, Tekt1, Tfb1m, Thumpd1, Tlcd2, Tmem125, Tmem14c, Tmem161b, Tmem169, Tmem17, Tmem38b, Tmem39a, Tnni3k, Tonsl, Tpd52l1, Trdn, Trim31, Trim36, Trim55, Triobp, Tshr, Ttbk1, Ttc9c,
Ttn, Txndc8, Tyw1, Ucp3, UGT2B28, Umodl1, Usp50, Utf1, Vdr, Wdr72, Wdr89, Wnt10b, Wnt3a, Wnt8b, Zc4h2, Zcwpw2, Zdhhc19, Zfp263, Zfp296, Zfp3, Zfp503, Zfp518a, Zfp618, Zfp90, ZNF189,
ZNF420

Down-regulated or lower (300):
Aco1, Aco2, Acta1, Actn2, Adamts3, Adsl, Aip, Ak4, Akap8l, Aldob, Alox15, Ano1, Anpep, Arglu1, Arhgap1, Arhgef26, Armc5, Arrb2, Asb2, Atat1, Atp6v0a2, Atxn2l, Bahcc1, Brwd1, C12ORF55,
C16ORF91, C1ORF43, C1qb, C2ORF57, C3ORF18, C5ORF51, C7ORF25, Camk2a, Capn13, Capza1, Caskin1, Casp6, Catsperg2, Cbx1, Cct2, Cdc27, Cdh19, Chat, Chchd4, Clip2, Clp1, Cnpy1, Coq4, Cpsf7, Creld2,
Ctbp1, Cth, Ctnna2, Ctsf, Ctsz, Cul1, Cutc, Ddx5, Deaf1, Dnaaf4, Dnajb13, Dner, Dnhd1, Dnm1, Dpp10, Dusp3, Ednrb, Efnb1, Eif2ak2, Eif4a1, Endog, Eps8l2, Erap1, Ero1a, Fam47c,
Fbxo22, Frat2, Fuca1, Gabbr1, Gcn1, Gipr, Glipr1l2, Gpbp1, Gpr33, Grin3a, Grtp1, H2ac15, H2az2, Hddc3, Hdx, Hes2, Hmg20a, HMP19, Hps1, Hspbap1, Hyou1, Ifit1, Igfbpl1, Il10rb, Il17f,
Il1rapl2, Il20, Il23a, Ina, Ip6k1, Itga11, Kbtbd12, Kcnk18, Kctd14, Kdm2a, KIAA0100, Klhl3, Klk12, Krt1, L3mbtl1, Lamb1, Lancl1, Lman1, Lmo4, LOC102288414, Lrrn2, Malt1, Mansc1, Map3k15, Mapk8ip3,
Mdga1, Mdh1, Med12l, Mei1, Mesp1, Mlx, Mmd, Mmp27, Mpp3, Mrps24, Myd88, Myo15a, Nalf1, Nars1, Ncapg, Ncdn, Ndfip1, Neurl2, Nid2, Nipal2, Nktr, Nlgn3, Ntan1, Ntm, Ntrk1,
Ntsr2, Nudt2, Nxph3, Optc, Or1b1, Ovgp1, P2ry1, Pacc1, Paf1, Parvb, Pcdhga5, Pcp4, Pdss1, Pdx1, Pdxp, Pef1, Pgm2l1, Phf14, Pisd, Plek, Plekhg6, Pnliprp2, Polr2d, Pou3f2, Ppp1r11,
Ppp1r42, Ppp2r3a, Prc1, Prkg1, Prrc2a, Prrc2c, Prrg3, Prrt4, Ptpra, Lars1, Qpctl, Rab43, Ranbp9, Rint1, Cck, Ripply3, Rnf215, Rnf38, Rp1l1, Rpf2, Rpl10, Rpl21, Rpl7, Rps25, S100a8,
Safb, Scn3a, Sema3f, Sema4c, Sergef, Sap130, Sfxn1, Shisa7, Slc15a1, Slc16a11, Slc17a9, Slc25a27, Slc25a38, Slc26a7, Slc39a7, Slc39a8, Slc46a3, Slc52a2, Slc6a14, Slc71a2, Slc7a4, Smad2, Smad9, Smarca2, Smarcc2,
Smc4, Smpd3, Snap25, Snapc3, Sncb, Snx13, Snx15, Sorcs1, Sos1, Spata25, Spon1, Spop, Srek1, Srfbp1, Srpx2, Srsf9, Stk25, Stox2, Strc, Stx11, Synj1, Syt1, Taf6, Tas1r2, Tbc1d20,
Tcerg1, Themis, Tifab, Tmem179b, Tmem212, Tmie, Tnrc6c, Tob1, Trim38, Trmt112, Tsg101, Ttc3, Ttyh3, Tubb2b, Ubl3, Ucn3, Ucp1, UGT2B7, Unc80, Upk1a, Urm1, Usp10, Usp34, Usp46, Vash1,
Vash2, Vps37b, Vps4b, Vrk1, Wdr43, Wfdc1, Xbp1, Rad51, Ywhae, Zfp12, Zfp14, Zfp207, Zfp36l1, Zfp523, Zfp551, Zfp664, Zfp830, Zfyve27, Zhx2, Zmiz1, Zmym5, ZNF43, ZNF616, Zp1, Zranb1
